microRNA set: acyl-CoA delta5-desaturase activity (GO:0062076)
Species: Homo sapiens
Database: miEAA, GO Annotations indirect mature

microRNAs (65):
hsa-miR-1-3p, hsa-miR-129-5p, hsa-miR-1306-5p, hsa-miR-1470, hsa-miR-155-5p, hsa-miR-1913, hsa-miR-192-5p, hsa-miR-212-5p, hsa-miR-215-5p, hsa-miR-218-5p, hsa-miR-219b-3p, hsa-miR-25-5p, hsa-miR-302f, hsa-miR-3180-5p, hsa-miR-3189-5p, hsa-miR-324-3p, hsa-miR-335-5p, hsa-miR-3667-3p, hsa-miR-3672, hsa-miR-4448, hsa-miR-4524a-3p, hsa-miR-4535, hsa-miR-4667-3p, hsa-miR-4691-5p, hsa-miR-4695-3p,
hsa-miR-4695-5p, hsa-miR-4707-5p, hsa-miR-4722-5p, hsa-miR-4758-3p, hsa-miR-4768-3p, hsa-miR-4772-3p, hsa-miR-4776-5p, hsa-miR-4778-3p, hsa-miR-4797-5p, hsa-miR-5007-5p, hsa-miR-520a-5p, hsa-miR-525-5p, hsa-miR-544a, hsa-miR-5587-3p, hsa-miR-5691, hsa-miR-5699-5p, hsa-miR-6165, hsa-miR-642a-5p, hsa-miR-658, hsa-miR-660-3p, hsa-miR-665, hsa-miR-671-3p, hsa-miR-6734-3p, hsa-miR-6736-3p, hsa-miR-6752-3p,
hsa-miR-6763-3p, hsa-miR-6787-3p, hsa-miR-6792-3p, hsa-miR-6793-3p, hsa-miR-6801-3p, hsa-miR-6805-3p, hsa-miR-6810-3p, hsa-miR-6840-3p, hsa-miR-6864-3p, hsa-miR-6875-3p, hsa-miR-6890-3p, hsa-miR-711, hsa-miR-8055, hsa-miR-8057, hsa-miR-924
